Transcription factor: Foxo1 (forkhead box O1)
Species: Mus musculus
Database: TransmiR v3, literature

Activated microRNAs (2):
- mmu-mir-122: hepatic stellate cell, EMSA, Luciferase reporter assay; PMID 29248466
- mmu-mir-802: Min6, ChIP; PMID 32286278

Repressed microRNAs (1):
- mmu-mir-302a: Embryonic stem cells, Luciferase reporter assay; PMID 33372619
